Organism: Homo sapiens
Source: DisGeNET, all sources
Class: Disease or Syndrome

Score 0.3 or more (4):
ABCC6, XYLT1, XYLT2, ENPP1

Score 0.1 to 0.3 (3):
- ABCC2 (ATP binding cassette subfamily C member 2)
- ELN (elastin)
- S100A12 (S100 calcium binding protein A12)

Score below 0.1, mostly text-mined (50):
GGCX, ABCG2, ABCB6, MGP, MMP2, NT5E, VEGFA, AHSG, ABCC1, ABCA3, ABCA4, ACTB, AGT, ALPL, APOE, APRT, ALDH7A1, EDN1, ELANE, EMD, GLA, HBB, CFH, ICAM1, LOX,
MFAP1, MMP9, MMP12, MYH11, PKD1, SELE, SELL, SELP, SPP1, TGFB1, VWF, NPIPA1, NPIPB3, ABCA12, ANKH, KLHL1, VKORC1, PCSK9, PKD1P1, NPIPA2, NPIPB11, NPIPB10P, SYCE1L, NPIPA5, LOC110283621

Disease: Pseudoxanthoma Elasticum
UMLS: C0033847
